Gene set: UTP13
Species: Saccharomyces cerevisiae
Database: YeastEnrichr library PPI Hubs BioGRID 2018
Set type: interaction partners of the named gene

Genes (58):
ARP10 ATG18 BFR1 BMS1 BUD21 CBC2 CCR4 COQ2 CSL4 DHH1 DIP2 DIP5 DSN1 ESF2 FAF1 FET4 HTA1 IMP4 KRR1 MAK21 MPP10 MRD1 MUM2 NAB2 NOC4
NOP14 NOP58 NOP9 PGM2 POR1 PRP11 PWP2 PXR1 RPC82 RRP5 RRP7 RRP9 SAP155 SBP1 SMT1 SRV2 SSA1 SSB1 TOM1 UBP10 UTP10 UTP13 UTP18 UTP20 UTP21
UTP4 UTP6 UTP7 UTP8 VAM6 VMA1 YHR020W YPP1
